Organism: Xenopus tropicalis
Source: Gene Ontology annotations
Aspect: biological process
Evidence codes: IMP mutant phenotype

Genes annotated directly (1):
- shroom2 (shroom family member 2): acts upstream of or within, IMP PMID:16987870

Further genes annotated to more specific terms (5):
arl6 LOC100492396 rab11a bbs5 mreg

GO term: establishment of melanosome localization
The directed movement of a melanosome to a specific location.
Identifier: GO:0032401
Synonyms: establishment of melanosome localisation
Parent terms: is a establishment of pigment granule localization; part of melanosome localization
Child terms with annotated genes: melanosome transport (5)
